Phenotype: increased level of transport gene mRNA during vegetative growth
Species: Schizosaccharomyces pombe
Database: PomBase single-locus phenotype annotations
Description: A cell phenotype observed in the vegetative growth phase of the life cycle in which the amount of one or more transport RNAs measured in a cell is higher than normal (i.e. higher than observed in wild-type cells). Transport RNAs are transcribed from genes whose products are involved in one or more transport processes.
Identifier: FYPO:0004490
Synonyms: increased level of transport gene RNA during vegetative growth; increased level of transport gene transcripts during vegetative growth
Parent terms: is a increased RNA level during vegetative growth
Child terms with annotated genes: increased level of iron transport gene mRNA during vegetative growth (4); increased level of transmembrane transport gene mRNA during vegetative growth (5); increased level of hexose transport gene mRNA during vegetative growth (2); increased level of mitochondrial transport gene mRNA during vegetative growth (2)

Genes whose perturbation gives this phenotype (3):
- fhl1 (DNA-binding forkhead transcription factor for ribosomal proteins Fhl1): fhl1delta (deletion, transcript expression level) PMID:27165118
- hst2 (histone deacetylase, Sirtuin family, NAD-dependent Hst2): hst2delta (deletion, transcript expression level) PMID:17446861
- atf1 (Atf-CREB family transcription factor Atf1): atf1+ (wild_type, Overexpression, transcript expression level) PMID:26697368

Further genes annotated to more specific terms (11):
cbf11, cwf14, eca39, ecl1, mga2, snf22, snf5, sre2, tsc1, tsc2, yox1
